Organism: Homo sapiens
Source: Harmonizome dataset TargetScan Predicted Conserved microRNA Targets
Set type: microRNA
Association: target gene-microRNA associations predicted using conserved miRNA seed sequences
Measurement: association by computational motif search

Genes (149):
ADAM11, PATZ1, PBX2, PAX2, AQP1, CDK5R2, AGRN, UPF1, PHF21A, VCPIP1, TCF20, ATP8B2, NRG3, FGF2, ENAH, TNFRSF12A, PPP1R12C, C11ORF48, FXR1, ZNF385C, CDH2, LIFR, ADGRA2, PIP5K1A, BTK,
HP1BP3, EMP1, AFAP1L1, RAD23B, PAFAH1B2, NRF1, DLG4, EIF4E3, ARIH2, RETREG3, TFAP2B, FOXJ3, PLLP, LMX1A, RGS3, SNRK, PDCD4, HIF1AN, SPTSSA, MAPT, PAQR7, TRIM29, SCN5A, YLPM1, ELOA,
ERF, SOX11, HAS3, NEUROG2, LRP6, BRD2, SVOP, NYAP1, PEG10, FAT2, ZDHHC5, RIMS4, ELK1, PLEKHA2, HCN4, GSE1, EIF4A1, TCF19, CCNG2, EIF1AD, PODXL, LSM12, RAB6B, GAB2, KY,
BIN2, CELF6, CFL1, CTNND1, INHBE, ZNRF1, BSN, MAP3K12, SZRD1, NCDN, RND2, KDM6B, TNPO2, AGO1, KCNA7, ESRRA, CAVIN1, E2F1, GOLGA7B, EPHA10, ITGA10, LRATD2, TNPO1, BRSK1, LSM14B,
TTC17, TP53INP2, CFAP263, BAHD1, TNRC6B, TTC9, ETS2, ZNF212, C2CD2L, FOXH1, PDZD4, ALX4, SP7, SRF, KPNA6, NEUROD2, CNIH2, DGKG, ADAMTS4, SPOCK2, ELN, CYTH4, ANKRD52, RAC3, IRF1,
SLC23A2, ASH1L, PTPRD, NAA50, JUN, HEPHL1, FZD2, PITPNM2, RBM8A, CACNG7, CCDC9B, MOB3B, FHDC1, CUX1, SHISA6, NALF2, BMF, TSHZ2, FAM131B, MAP3K13, CBX7, MXD1, IFFO2, HIPK2

Gene set: hsa-miR-1470
microRNA 1470. microRNAs (miRNAs) are short (20-24 nt) non-coding RNAs that are involved in post-transcriptional regulation of gene expression in multicellular organisms by affecting both the stability and translation of mRNAs. miRNAs are transcribed by RNA polymerase II as part of capped and polyadenylated primary transcripts (pri-miRNAs) that can be either protein-coding or non-coding. The primary transcript is cleaved by the Drosha ribonuclease III enzyme to produce an approximately 70-nt stem-loop precursor miRNA (pre-miRNA), which is further cleaved by the cytoplasmic Dicer ribonuclease to generate the mature miRNA and antisense miRNA star (miRNA*) products. The mature miRNA is incorporated into a RNA-induced silencing complex (RISC), which recognizes target mRNAs through imperfect base pairing with the miRNA and most commonly results in translational inhibition or destabilization of the target mRNA. The RefSeq represents the predicted microRNA stem-loop. [provided by RefSeq, Sep 2009] (NCBI Entrez Gene Database, 100302127)
Link: http://www.targetscan.org/cgi-bin/targetscan/vert_70/targetscan.cgi?mirg=hsa-miR-1470
